# Brugada syndrome 8

Organism: Rattus norvegicus
Source: Alliance of Genome Resources disease annotations
Evidence codes: IEA electronic annotation

A Brugada syndrome that has material basis in heterozygous mutation in the HCN4 gene on chromosome 15q24.

Associated genes (1):
- Hcn4 (hyperpolarization activated cyclic nucleotide-gated potassium channel 4): implicated via orthology, IEA based on HCN4 (Hsa)

Identifier: DOID:0110225
Synonyms: BRGDA8
Parent terms: is a Brugada syndrome
